GO term: lipoxygenase pathway
Species: Arabidopsis thaliana
Database: Gene Ontology annotations
Description: The chemical reactions and pathways by which an unsaturated fatty acid (such as arachidonic acid or linolenic acid) is converted to other compounds, and in which the first step is hydroperoxide formation catalyzed by lipoxygenase.
Identifier: GO:0019372
Parent terms: is a fatty acid metabolic process; is a icosanoid metabolic process
Child terms with annotated genes: green leaf volatile biosynthetic process (3)
Aspect: biological process
Evidence codes: IMP mutant phenotype

Genes annotated directly (1):
- NOXY2 (uncharacterized protein): involved in, IMP PMID:26417008

Further genes annotated to more specific terms (3):
- CHAT (acetyl CoA:(Z)-3-hexen-1-ol acetyltransferase)
- ELI3-1 (cinnamyl alcohol dehydrogenase 7)
- LOX2 (lipoxygenase 2)
